Organism: Drosophila melanogaster
Source: FlyEnrichr library Anatomy GeneRIF
Set type: genes linked to the term through PubMed papers that mention both

Genes (29):
Acf, aub, Bre1, brm, cas, chic, chinmo, Cul2, da, dpp, egg, eya, eyg, hh, kug, lin-52, Lmx1a, mei-W68, mir-125, mir-980, Mlh1, N, Pak, Rbfox1, Set1,
Su(var)3-3, tra, Wnt6, yki

Gene list: female organism
